Organism: Arabidopsis thaliana
Source: Gene Ontology annotations
Aspect: biological process
Evidence codes: IEA electronic annotation; IMP mutant phenotype; ISS sequence or structural similarity; NAS non-traceable author statement; TAS traceable author statement

Genes annotated directly (6):
- SBPASE (sedoheptulose-bisphosphatase): acts upstream of or within, ISS PMID:7811976 | involved in, IEA
- PGK1 (phosphoglycerate kinase 1): acts upstream of or within, IMP PMID:28951489 | involved in, IEA
- GAPA (glyceraldehyde 3-phosphate dehydrogenase A subunit): acts upstream of or within, NAS PMID:15533878 | involved in, IEA
- GAPB (glyceraldehyde-3-phosphate dehydrogenase B subunit): acts upstream of or within, NAS PMID:15533878 | involved in, IEA
- EMB3119 (Ribose 5-phosphate isomerase, type A protein): acts upstream of or within, NAS PMID:17059404
- CP12-2 (CP12 domain-containing protein 2): acts upstream of or within, TAS PMID:15533878

Genes annotated directly: involved in, IEA (13):
- AT1G56190 (Phosphoglycerate kinase family protein)
- HCEF1 (high cyclic electron flow 1)
- AT3G60750 (Transketolase)
- RPE (D-ribulose-5-phosphate-3-epimerase)
- AT2G45290 (Transketolase)
- GAPA-2 (glyceraldehyde 3-phosphate dehydrogenase A subunit 2)
- RBCS1B (Ribulose bisphosphate carboxylase (small chain) family protein)
- rbcL (ribulose-1,5-bisphosphate carboxylase/oxygenase large subunit)
- RBCS1A (ribulose bisphosphate carboxylase small chain 1A)
- TIM (triosephosphate isomerase)
- PRK (phosphoribulokinase)
- RBCS2B (Ribulose bisphosphate carboxylase (small chain) family protein)
- RBCS3B (Ribulose bisphosphate carboxylase (small chain) family protein)

GO term: reductive pentose-phosphate cycle
The fixation of carbon dioxide (CO2) as glucose in the chloroplasts of C3 plants; uses ATP and NADPH formed in the light reactions of photosynthesis; carbon dioxide reacts with ribulose 1,5-bisphosphate (catalyzed by the function of ribulose-bisphosphate carboxylase) to yield two molecules of 3-phosphoglycerate; these are then phosphorylated by ATP to 1,3-bisphosphateglyceraldehyde which, in turn, is then reduced by NADPH to glyceraldehyde 3-phosphate. The glyceraldehyde 3-phosphate is converted to fructose 5-phosphate and ribulose 5-phosphate by aldolase and other enzymes; the ribulose 5-phosphate is phosphorylated by ATP to ribulose 1,5-bisphosphate.
Identifier: GO:0019253
Parent terms: is a photosynthesis, dark reaction; part of carbon fixation
